Organism: Caenorhabditis elegans
Source: GTRD 18.06 (part 1 of 3)
Method: at least one ChIP-seq meta-cluster of the factor in the promoter, -1000 to +100 bp from the transcription start site

Bound genes (6289):
21ur-10002, 21ur-10044, 21ur-10079, 21ur-10208, 21ur-10250, 21ur-10291, 21ur-10332, 21ur-10400, 21ur-10433, 21ur-10481, 21ur-10547, 21ur-1058, 21ur-10581, 21ur-10611, 21ur-10648, 21ur-10649, 21ur-10679, 21ur-10710, 21ur-10803, 21ur-10890, 21ur-10927, 21ur-10941, 21ur-11004, 21ur-11063, 21ur-11069,
21ur-1113, 21ur-11143, 21ur-11152, 21ur-11187, 21ur-11261, 21ur-11313, 21ur-11359, 21ur-11363, 21ur-11384, 21ur-1139, 21ur-11396, 21ur-11431, 21ur-11432, 21ur-11442, 21ur-11510, 21ur-11529, 21ur-11542, 21ur-11559, 21ur-11574, 21ur-11589, 21ur-11598, 21ur-11602, 21ur-11604, 21ur-11631, 21ur-11680,
21ur-11780, 21ur-11836, 21ur-11893, 21ur-11937, 21ur-12013, 21ur-12033, 21ur-12080, 21ur-12086, 21ur-12110, 21ur-12119, 21ur-12120, 21ur-12161, 21ur-12200, 21ur-12215, 21ur-12218, 21ur-12264, 21ur-12272, 21ur-12279, 21ur-12373, 21ur-12378, 21ur-12380, 21ur-12468, 21ur-1247, 21ur-12485, 21ur-12496,
21ur-12499, 21ur-12501, 21ur-12530, 21ur-12532, 21ur-1258, 21ur-12581, 21ur-12597, 21ur-1261, 21ur-12641, 21ur-12668, 21ur-12695, 21ur-12705, 21ur-12729, 21ur-12740, 21ur-12745, 21ur-12748, 21ur-12756, 21ur-12759, 21ur-12773, 21ur-12793, 21ur-12794, 21ur-12798, 21ur-12807, 21ur-12859, 21ur-12913,
21ur-12920, 21ur-12945, 21ur-12952, 21ur-12960, 21ur-13, 21ur-13011, 21ur-13014, 21ur-13029, 21ur-13033, 21ur-13046, 21ur-13138, 21ur-13140, 21ur-13186, 21ur-13201, 21ur-13202, 21ur-13226, 21ur-13227, 21ur-13256, 21ur-13268, 21ur-13274, 21ur-1328, 21ur-13301, 21ur-13318, 21ur-13331, 21ur-13356,
21ur-13380, 21ur-13385, 21ur-13424, 21ur-13444, 21ur-13468, 21ur-13480, 21ur-13485, 21ur-13525, 21ur-13533, 21ur-13544, 21ur-13550, 21ur-13577, 21ur-1359, 21ur-13616, 21ur-13651, 21ur-13675, 21ur-1368, 21ur-13723, 21ur-13726, 21ur-13738, 21ur-13751, 21ur-138, 21ur-13808, 21ur-13817, 21ur-13858,
21ur-13939, 21ur-13946, 21ur-13979, 21ur-14023, 21ur-14025, 21ur-14027, 21ur-14033, 21ur-14085, 21ur-14097, 21ur-14129, 21ur-14191, 21ur-14207, 21ur-14295, 21ur-14312, 21ur-14318, 21ur-14321, 21ur-14338, 21ur-14419, 21ur-14492, 21ur-14516, 21ur-14557, 21ur-14570, 21ur-14590, 21ur-14618, 21ur-14645,
21ur-14646, 21ur-14662, 21ur-14665, 21ur-14704, 21ur-14718, 21ur-14724, 21ur-14736, 21ur-14776, 21ur-14788, 21ur-14804, 21ur-14806, 21ur-14810, 21ur-14854, 21ur-14870, 21ur-14906, 21ur-14922, 21ur-14926, 21ur-14930, 21ur-14944, 21ur-14949, 21ur-14951, 21ur-14981, 21ur-150, 21ur-15008, 21ur-15024,
21ur-15048, 21ur-15062, 21ur-15064, 21ur-15082, 21ur-15099, 21ur-15148, 21ur-15174, 21ur-15178, 21ur-1521, 21ur-15210, 21ur-15293, 21ur-15306, 21ur-15375, 21ur-15407, 21ur-15409, 21ur-15416, 21ur-15419, 21ur-15431, 21ur-15436, 21ur-15445, 21ur-15447, 21ur-15474, 21ur-15513, 21ur-15550, 21ur-15640,
21ur-15670, 21ur-15676, 21ur-1572, 21ur-1580, 21ur-1581, 21ur-1591, 21ur-1593, 21ur-1645, 21ur-168, 21ur-1694, 21ur-1722, 21ur-1796, 21ur-1815, 21ur-1844, 21ur-1867, 21ur-1908, 21ur-192, 21ur-1984, 21ur-206, 21ur-2072, 21ur-2138, 21ur-2177, 21ur-2187, 21ur-2239, 21ur-2298,
21ur-2323, 21ur-2353, 21ur-2361, 21ur-2376, 21ur-2427, 21ur-2469, 21ur-2546, 21ur-2599, 21ur-2635, 21ur-2674, 21ur-2764, 21ur-2834, 21ur-286, 21ur-2888, 21ur-2893, 21ur-2953, 21ur-3019, 21ur-3044, 21ur-3045, 21ur-3147, 21ur-3150, 21ur-3191, 21ur-3255, 21ur-3285, 21ur-3450,
21ur-3495, 21ur-3500, 21ur-3510, 21ur-3542, 21ur-356, 21ur-3625, 21ur-3653, 21ur-3718, 21ur-3722, 21ur-3758, 21ur-3785, 21ur-381, 21ur-3824, 21ur-3838, 21ur-3864, 21ur-3931, 21ur-3987, 21ur-3993, 21ur-3995, 21ur-4011, 21ur-404, 21ur-409, 21ur-4109, 21ur-4138, 21ur-4180,
21ur-4186, 21ur-4199, 21ur-4225, 21ur-4291, 21ur-434, 21ur-4340, 21ur-436, 21ur-4371, 21ur-4409, 21ur-4521, 21ur-4553, 21ur-4573, 21ur-4615, 21ur-4616, 21ur-4621, 21ur-4713, 21ur-4820, 21ur-4841, 21ur-4887, 21ur-4913, 21ur-4914, 21ur-496, 21ur-4977, 21ur-4999, 21ur-5,
21ur-5024, 21ur-5026, 21ur-5035, 21ur-5114, 21ur-5146, 21ur-5152, 21ur-5229, 21ur-5237, 21ur-5279, 21ur-5375, 21ur-5389, 21ur-5406, 21ur-5470, 21ur-5528, 21ur-5535, 21ur-5629, 21ur-5725, 21ur-5726, 21ur-573, 21ur-5743, 21ur-5767, 21ur-5794, 21ur-5825, 21ur-5858, 21ur-5867,
21ur-592, 21ur-5956, 21ur-5998, 21ur-6072, 21ur-6138, 21ur-6144, 21ur-62, 21ur-6245, 21ur-6356, 21ur-6358, 21ur-6379, 21ur-6396, 21ur-6404, 21ur-6459, 21ur-6465, 21ur-6489, 21ur-6496, 21ur-6499, 21ur-6510, 21ur-6581, 21ur-6599, 21ur-6651, 21ur-6659, 21ur-6674, 21ur-6681,
21ur-6715, 21ur-6736, 21ur-6742, 21ur-6749, 21ur-6928, 21ur-7009, 21ur-7010, 21ur-703, 21ur-7044, 21ur-7094, 21ur-7143, 21ur-7182, 21ur-7216, 21ur-7265, 21ur-7304, 21ur-7318, 21ur-7327, 21ur-7330, 21ur-7402, 21ur-7536, 21ur-7586, 21ur-7600, 21ur-7725, 21ur-7749, 21ur-7760,
21ur-7809, 21ur-7810, 21ur-7825, 21ur-7860, 21ur-7876, 21ur-7899, 21ur-7920, 21ur-7936, 21ur-7980, 21ur-7991, 21ur-8003, 21ur-8015, 21ur-8090, 21ur-8108, 21ur-8122, 21ur-8162, 21ur-8182, 21ur-8200, 21ur-8209, 21ur-8258, 21ur-8271, 21ur-8334, 21ur-844, 21ur-847, 21ur-8481,
21ur-8573, 21ur-8587, 21ur-8627, 21ur-863, 21ur-865, 21ur-8660, 21ur-8662, 21ur-8702, 21ur-8703, 21ur-8713, 21ur-8796, 21ur-8802, 21ur-8835, 21ur-8837, 21ur-8844, 21ur-8870, 21ur-8889, 21ur-8907, 21ur-8953, 21ur-8961, 21ur-8973, 21ur-8976, 21ur-9015, 21ur-9021, 21ur-9042,
21ur-9063, 21ur-9098, 21ur-9245, 21ur-926, 21ur-9309, 21ur-9313, 21ur-9319, 21ur-932, 21ur-936, 21ur-9387, 21ur-941, 21ur-9425, 21ur-944, 21ur-9475, 21ur-9498, 21ur-9521, 21ur-9533, 21ur-9574, 21ur-9614, 21ur-9639, 21ur-9650, 21ur-97, 21ur-9766, 21ur-9818, 21ur-982,
21ur-9826, 21ur-9930, 21ur-9975, 21ur-9987, 2L52.2, aagr-2, aak-2, aakb-2, aakg-2, aakg-4, aakg-5, aars-1, aars-2, aat-3, abce-1, abcf-1, abcf-2, abcf-3, abhd-11.2, abhd-12, abhd-3.2, abhd-5.1, abhd-5.2, abi-1, abl-1,
abtm-1, abts-3, abu-13, acaa-2, acdh-11, acdh-13, acdh-3, acdh-9, acer-1, acin-1, acl-1, acl-12, acl-2, acl-3, acl-5, acl-6, aco-1, aco-2, acox-1.1, acp-7, acs-11, acs-12, acs-13, acs-16, acs-17,
acs-19, acs-2, acs-21, acs-4, act-1, act-2, act-4, acy-1, acy-3, ada-2, adh-1, adh-5, adm-2, adm-4, adr-1, adt-2, aex-5, affl-2, agef-1, agl-1, ags-3, agt-2, agxt-1, AH9.7, aha-1,
ahcy-1, ahsa-1, ain-1, aip-1, aipl-1, air-1, air-2, ajm-1, aka-1, akap-1, akap-17A, akir-1, akt-2, aldo-1, aldo-2, alfa-1, alg-1, alg-2, alg-5, algn-10, algn-11, algn-13, algn-14, algn-5, algn-6,
alh-1, alh-10, alh-12, alh-3, alh-4, alh-5, alh-8, alh-9, allo-1, alx-1, aly-2, aly-3, ama-1, aman-2, amph-1, amx-1, amx-3, anc-1, ani-1, anmt-1, anmt-3, anr-20, anr-43, anr-45, anr-58,
ant-1.1, apa-2, apb-1, apg-1, apm-1, apm-3, app-1, apr-1, aps-1, aps-2, aps-3, apy-1, aqp-10, aqp-11, aqp-2, arf-1, arf-5, arf-6, ari-1.1, ari-1.4, ari-2, arid-1, arle-14, arp-1, arp-11,
arrd-14, arrd-18, arrd-19, arrd-20, arrd-21, arrd-22, arv-1, arx-2, arx-3, arx-5, arx-6, arx-7, asb-2, asg-1, asg-2, ash-2, asna-2, aspm-1, atad-3, atat-2, atf-4, atf-6, atf-7, atfs-1, atg-13,
atg-16.1, atg-16.2, atg-18, atg-2, atg-3, atg-9, atgp-1, atgp-2, athp-1, atm-1, atp-1, atp-2, atp-3, atp-4, atp-5, attf-2, attf-3, attf-5, atx-2, ave-1, B0019.2, B0024.11, B0035.15, B0035.19, B0035.3,
B0041.8, B0041.9, B0205.1, B0205.12, B0205.8, B0205.9, B0207.6, B0212.3, B0212.t1, B0228.t1, B0244.t2, B0250.15, B0250.19, B0250.5, B0272.3, B0280.21, B0280.22, B0280.9, B0284.3, B0285.3, B0285.t1, B0303.4, B0303.7, B0310.1, B0336.12,
B0348.10, B0350.80, B0350.84, B0350.t1, B0361.11, B0361.13, B0361.9, B0365.10, B0379.1, B0379.7, B0393.10, B0393.12, B0393.8, B0395.10, B0395.3, B0395.t1, B0410.3, B0410.4, B0412.6, B0412.7, B0432.10, B0457.2, B0464.6, B0464.9, B0491.11,
B0491.6, B0491.t1, B0491.t2, B0495.5, B0495.9, B0511.12, B0511.17, B0524.6, B0546.4, B0547.34, B0564.2, baf-1, bag-1, bath-25, bath-36, bath-38, bath-39, bath-41, bath-42, bath-44, bca-1, bca-2, bcat-1, bcc-1, bckd-1A,
bcl-7, bcmo-2, bed-1, best-1, best-14, best-23, bet-2, bicd-1, bigr-1, bir-1, bir-2, bli-6, bltp-3B, bmk-1, bmy-1, bop-1, bpnt-1, bra-1, bra-2, brc-1, bre-4, bre-5, brp-1, btbd-10, btf-1,
bub-1, bub-3, bud-31, C01A2.1, C01A2.4, C01B10.11, C01B10.3, C01B10.48, C01B10.9, C01C4.3, C01F6.15, C01G10.10, C01G10.7, C01G10.9, C01G12.12, C01G6.13, C01G8.10, C01H6.10, C01H6.8, C02B10.3, C02B10.4, C02B10.72, C02B4.11, C02B4.3, C02B4.t1,
C02B4.t2, C02B8.6, C02C6.11, C02C6.13, C02C6.5, C02C6.6, C02C6.7, C02D4.10, C02D4.8, C02D4.t1, C02D5.2, C02D5.4, C02F12.t1, C02F4.10, C02F4.11, C02F4.5, C02F5.10, C02F5.12, C02F5.15, C03A3.2, C03A3.8, C03A3.t1, C03E10.8, C03F11.t1, C03H12.1,
C03H5.3, C03H5.5, C04A11.2, C04A11.5, C04A11.7, C04A11.t1, C04A2.11, C04A2.13, C04A2.16, C04A2.8, C04A2.t1, C04C11.8, C04E7.t1, C04F12.8, C04F2.t1, C04G6.12, C04G6.2, C05A9.3, C05B10.18, C05B10.19, C05C10.3, C05C9.10, C05D11.13, C05D2.13, C05D2.16,
C05D2.17, C05E7.t3, C05G6.t1, C05H8.3, C06A1.4, C06A1.9, C06A12.3, C06A5.3, C06A6.14, C06A6.2, C06B3.6, C06B3.7, C06B8.15, C06B8.t3, C06E4.16, C06E4.20, C06E4.3, C06E4.4, C06E4.6, C06E4.t1, C06G1.11, C06G1.15, C06G1.t1, C06G1.t2, C06G1.t4,
C07A12.19, C07A4.4, C07A9.14, C07A9.9, C07B5.8, C07D8.6, C07E3.13, C07E3.15, C07E3.16, C07E3.9, C07H6.2, C07H6.9, C08B11.13, C08B6.8, C08D8.3, C08D8.6, C08E8.12, C08F8.13, C08F8.9, C08G9.6, C08H9.16, C09B7.2, C09B8.4, C09B8.8, C09D8.13,
C09E7.4, C09E7.7, C09E8.1, C09G1.2, C09G5.7, C09G9.1, C09H10.11, C09H10.13, C09H10.5, C10C6.8, C10F3.15, C10G11.6, C10G8.9, C11D2.4, C11E4.8, C11E4.t1, C11G10.3, C11G10.t1, C12C8.8, C13B4.1, C13B4.5, C13B4.t1, C13C4.12, C13F10.6, C13G3.6,
C13G3.8, C14A11.2, C14A11.5, C14A11.6, C14A11.9, C14B9.10, C14B9.14, C14B9.15, C14B9.t1, C14B9.t2, C14C10.8, C14F11.11, C14F11.14, C14F11.15, C14F11.20, C14F11.26, C14F11.29, C14F11.31, C14F11.t1, C14F5.10, C14F5.11, C15A11.10, C15A11.7, C15C6.3, C15C6.5,
C15C6.t1, C15C7.12, C15C8.11, C15C8.4, C15C8.5, C15F1.15, C15H11.11, C15H9.9, C16A11.2, C16A3.11, C16A3.14, C16A3.6, C16B8.t2, C16B8.t3, C16C10.4, C16C2.10, C16C2.7, C16C2.9, C16C8.t1, C16C8.t2, C16D9.10, C16D9.11, C16D9.13, C16D9.14, C16D9.t2,
C16D9.t3, C16E9.23, C16H3.3, C16H3.6, C16H3.t1, C17C3.1, C17C3.22, C17C3.23, C17D12.15, C17D12.5, C17D12.t3, C17E4.10, C17G1.5, C17G1.9, C17G10.14, C17H11.2, C17H12.10, C17H12.11, C17H12.2, C17H12.31, C17H12.32, C17H12.35, C17H12.37, C18A11.13, C18A11.t1,
C18A11.t2, C18A3.12, C18B12.11, C18B12.4, C18B12.9, C18B2.4, C18D11.3, C18D4.6, C18E9.5, C18F3.11, C18G1.1, C18H7.16, C18H9.5, C23G10.7, C23H4.10, C23H4.11, C24A3.13, C24D10.4, C24D10.47, C24D10.6, C24F3.2, C24F3.7, C24G6.10, C24G6.12, C24G6.8,
C24H10.2, C24H11.13, C24H11.2, C24H11.t1, C24H12.4, C25A1.1, C25A1.15, C25A1.16, C25A11.2, C25D7.18, C25F6.1, C25F6.12, C25F6.15, C25F6.23, C25F6.6, C25F6.t2, C25F6.t3, C25F6.t4, C25G4.16, C26B2.12, C26B2.7, C26B9.1, C26C6.12, C26C6.13, C26C6.14,
C26D10.3, C26D10.4, C26E1.7, C26E6.16, C26F1.13, C26F1.14, C26F1.3, C26G2.11, C26G2.4, C27A12.12, C27A12.t1, C27A2.10, C27A2.t1, C27B7.6, C27B7.7, C27C12.1, C27C12.4, C27D6.14, C27D8.3, C27F2.9, C27H5.2, C27H5.9, C27H6.12, C27H6.5, C28A5.10,
C28A5.11, C28A5.12, C28A5.7, C28A5.t2, C28A5.t3, C28G1.2, C28G1.9, C28G1.t1, C29A12.1, C29E4.11, C29E4.12, C29E4.13, C29E4.15, C29F5.1, C29F5.11, C29F7.1, C29F7.11, C29F7.2, C29F7.3, C29F7.8, C29F7.t2, C29F7.t3, C29H12.2, C30B5.2, C30C11.14,
C30E1.9, C30F12.2, C30F12.4, C30H6.9, C31E10.5, C31E10.6, C31H5.4, C32A3.7, C32A9.2, C32D5.11, C32D5.8, C32F10.8, C33A11.2, C33A12.19, C33A12.3, C33A12.4, C33B4.4, C33C12.1, C33E10.9, C33G3.10, C33G3.11, C33G3.12, C33G3.t2, C34B4.14, C34B4.2,
C34B7.1, C34C12.2, C34C12.8, C34C12.9, C34D1.4, C34D10.1, C34D4.4, C34E10.10, C34F11.10, C34F11.8, C34F6.18, C34F6.7, C34G6.13, C35B1.2, C35B8.3, C35B8.6, C35C5.9, C35D10.18, C35D10.19, C35E7.4, C35E7.6, C35E7.t1, C36A4.12, C36A4.4, C36B1.16,
C36B7.6, C36E6.2, C36E8.11, C36F7.10, C36F7.14, C36F7.23, C37A2.8, C37A2.t1, C37A5.12, C37A5.3, C37A5.7, C37C3.16, C37C3.2, C37C3.9, C37E2.7, C37H5.13, C37H5.15, C37H5.16, C37H5.5, C38C3.4, C38C6.9, C38C6.t1, C38H2.2, C38H2.4, C39D10.1,
C39D10.14, C39D10.t1, C39E9.12, C39E9.17, C39E9.8, C39F7.5, C39F7.7, C40C9.6, C40C9.8, C40C9.9, C40C9.t1, C40C9.t2, C40H1.11, C40H5.13, C40H5.t1, C41C4.11, C41C4.9, C41D11.3, C41G11.18, C41G11.20, C42D4.13, C42D4.17, C42D4.18, C42D8.14, C42D8.t1,
C43G2.25, C43G2.26, C43G2.30, C43G2.t1, C44B12.9, C44B7.11, C44B7.15, C44B7.t1, C44C1.1, C44C1.6, C44C10.11, C44H4.12, C45B11.7, C45B11.8, C45B11.9, C45B2.13, C45B2.6, C45G9.11, C45G9.2, C46C11.5, C46C2.12, C46C2.2, C46C2.8, C46F11.4, C46G7.110,
C46H11.6, C47D12.2, C47D12.9, C47E12.14, C47E12.2, C47E8.11, C47E8.4, C47E8.t1, C47G2.3, C47G2.4, C47G2.6, C48C5.t2, C49A1.10, C49A9.10, C49C3.15, C49C3.6, C49C8.2, C49F8.10, C49F8.5, C49F8.7, C49F8.9, C49H3.14, C49H3.15, C49H3.3, C50B6.3,
C50E3.5, C50F2.1, C50F2.4, C50F4.4, C50F4.6, C51E3.12, C51E3.8, C51E3.9, C51F7.3, C51F7.4, C52B9.15, C52B9.16, C52B9.4, C52E12.t1, C52E4.14, C52E4.7, C52E4.8, C52G5.t1, C53A5.18, C53B4.3, C53B7.8, C53C11.7, C53C7.6, C53C7.t1, C53C7.t2,
C53C7.t3, C53D5.1, C53D6.6, C53H9.2, C53H9.3, C54C6.9, C54D10.10, C54D2.14, C54E10.6, C54E4.10, C54E4.5, C54G4.16, C54G4.7, C54G7.16, C54H2.10, C55A6.1, C55A6.10, C55C3.72, C56A3.4, C56A3.5, C56C10.15, C56E10.3, cab-1, cacn-1, cal-4,
cal-5, calf-1, calm-1, calu-1, calu-2, cap-1, cap-2, capg-1, car-1, cars-1, cars-2, cash-1, catp-1, catp-6, cav-2, cbp-1, cbs-1, CC8.2, ccar-1, ccch-1, cccp-1, ccd-5, ccdc-12, ccdc-47, ccf-1,
ccg-1, cchl-1, ccm-3, ccnk-1, cct-1, cct-2, cct-3, cct-4, cct-5, cct-6, cct-7, cct-8, ccz-1, cdc-14, cdc-37, cdc-42, cdc-48.1, cdc-48.2, cdc-6, cdc-73, cdd-1, cdf-1, cdk-1, cdk-11.1, cdk-11.2,
cdk-12, cdk-2, cdk-5, cdk-7, cdk-8, cdk-9, cdkr-3, cdl-1, cdo-1, cdr-4, cdr-6, cdt-1, cdt-2, cebp-1, cebp-2, cec-3, cec-5, ced-5, cee-1, ceh-100, ceh-13, ceh-2, ceh-20, ceh-37, ceh-38,
ceh-39, ceh-74, ceh-83, ceh-92, ceh-93, cel-1, cept-1, cept-2, cert-1, cest-24, cest-33, cest-5.1, cey-4, cfap-36, cfim-1, cgh-1, cgp-1, chaf-1, chaf-2, chc-1, chch-3, chd-1, chd-7, che-10, chil-24,
chin-1, chk-1, chmp-7, chn-1, chp-1, chpf-2, chst-1, chtb-3, chup-1, ciao-1, ciao-2B, cic-1, cids-2, cisd-1, cisd-3.2, cit-1.1, cit-1.2, citk-1, citk-2, cka-2, ckb-4, cki-2, cku-80, cla-1, clc-2,
clc-6, clec-104, clec-115, clec-126, clec-149, clec-53, clec-57, clec-87, clh-1, clh-5, clic-1, clik-1, clip-1, clp-2, clp-4, clpp-1, cls-2, cls-3, clsp-1, clu-1, cmk-1, cmt-1, cmtr-1, cmtr-2, cnb-1,
cnc-10, cnc-3, cnep-1, cnk-1, cnp-3, cnt-1, coa-3, coa-4, coa-5, coel-1, cogc-2, cogc-3, cogc-4, cogc-6, cogc-8, coh-1, coh-3, col-10, col-103, col-107, col-117, col-144, col-145, col-147, col-166,
col-167, col-185, col-2, col-3, col-38, col-39, col-55, col-62, col-63, col-71, col-72, col-8, col-94, col-98, com-1, comt-5, copa-1, copb-2, copd-1, cope-1, copg-1, copz-1, coq-1, coq-3, coq-5,
cor-1, cox-10, cox-14, cox-4, cox-5A, cox-5B, cox-6A, cox-6B, cox-6C, cox-7C, cpf-1, cpf-2, cpg-3, cpg-8, cpi-2, cpn-3, cpna-3, cpna-5, cpr-9, cpsf-1, cpsf-2, cpsf-4, cpt-2, cpz-1, cpz-2,
cra-1, crh-1, crh-2, cri-3, crn-1, crn-7, crt-1, csb-1, csc-1, csn-1, csn-5, csq-1, cTel55X.1, ctf-4, ctg-1, ctnb-1, ctns-1, ctr-9, cts-1, ctsa-1.1, cuc-1, cul-2, cul-3, cul-4, cup-14,
cup-15, cup-16, cup-2, cup-5, cutl-23, cwc-15, cwf-19L1, cwf-19L2, cyb-1, cyc-1, cyc-2.1, cye-1, cyk-3, cyk-4, cyl-1, cyld-1, cyn-1, cyn-10, cyn-11, cyn-12, cyn-15, cyn-3, cyn-4, cyn-5, cyn-7,
cyn-8, cyp-13A12, cyp-13A2, cyp-13A5, cyp-13A8, cyp-25A4, cyp-29A2, cyp-29A4, cyp-32A1, cyp-33A1, cyp-33C2, cyp-33C4, cyp-33C5, cyp-33C6, cyp-33C7, cyp-33C8, cyp-33C9, cyp-33E1, cyp-34A8, cyp-43A1, czw-1, D1005.10, D1005.2, D1005.4, D1007.15,
D1007.20, D1007.22, D1009.7, D1009.t1, D1022.4, D1037.1, D1046.11, D1046.15, D1046.16, D1046.6, D1046.t1, D1053.2, D1053.5, D1054.19, D1069.3, D1073.2, D1073.3, D1081.15, D1086.3, D1086.8, D2005.4, D2021.5, D2021.6, D2023.1, D2023.12,
D2024.15, D2024.4, D2063.1, D2092.13, D2096.14, D2096.5, dad-1, daf-10, daf-15, daf-16, daf-18, daf-19, daf-22, daf-31, daf-41, dagl-2, dao-4, dao-5, dap-1, dars-1, dbd-19, dbt-1, dcaf-1, dcaf-13, dcap-1,
dcn-1, dcp-66, dcs-1, ddb-1, ddo-2, ddp-1, ddx-15, ddx-17, ddx-19, ddx-23, ddx-46, decr-1.1, denn-4, dgk-2, dhgd-1, dhhc-1, dhhc-10, dhhc-14, dhhc-4, dhhc-7, dhhc-9, dhp-1, dhs-1, dhs-11, dhs-13,
dhs-2, dhs-25, dhs-27, dhs-28, dhs-9, dib-1, did-2, dif-1, din-1, dip-2, disl-2, dkc-1, DL2.2, dlat-1, dlat-2, dlc-1, dlc-3, dld-1, dli-1, dlst-1, dna-2, dnbp-1, dnc-1, dnc-2, dnc-3,
dnc-4, dnj-1, dnj-10, dnj-11, dnj-12, dnj-13, dnj-14, dnj-17, dnj-19, dnj-20, dnj-22, dnj-23, dnj-25, dnj-28, dnj-29, dnj-5, dnj-7, dnj-9, dnsn-1, dog-1, dohh-1, dot-1.1, dpff-1, dph-2, dph-3,
dpl-1, dpm-3, dpsm-1, dpy-20, dpy-22, dpy-23, dpy-26, dpy-27, dpy-30, dpyd-1, drap-1, dre-1, drp-1, drr-2, dscc-1, dsh-1, dsh-2, duo-3, dur-1, dus-2, duxl-1, dvc-1, dxbp-1, DY3.11, DY3.8,
dyc-1, dyf-2, dyf-3, dyn-1, dys-1, E01A2.9, E01B7.2, E01G4.3, E01G4.7, E01H11.t1, E02D9.1, E02H1.1, E03E2.2, E03E2.t1, E03E2.t3, E03H4.8, E03H4.9, E04F6.6, eaf-1, eak-7, ears-2, eas-1, eat-16, eat-6, ech-2,
ech-4, ech-5, ech-6, eco-1, ecps-1, ect-2, edc-4, eea-1, eef-1A.1, eef-1A.2, eef-1B.1, eef-1B.2, eef-1G, eef-2, eel-1, eelo-1, eelo-2, efa-6, efl-1, efr-3, eftu-2, EGAP4.1, egg-5, egl-21, egl-30,
egl-4, egl-44, egl-45, egli-1, ego-1, ego-2, ehbp-1, ehs-1, eif-1, eif-1.A, eif-2A, eif-2Balpha, eif-2Bbeta, eif-2Bdelta, eif-2Bepsilon, eif-2beta, eif-2Bgamma, eif-2gamma, eif-3.B, eif-3.C, eif-3.D, eif-3.E, eif-3.G, eif-3.H, eif-3.I,
eif-3.J, eif-4A3, eif-6, ekl-1, ekl-4, ekl-5, ekl-6, elb-1, elo-1, elo-6, elof-1, elpc-2, elpc-4, elt-1, elt-3, emb-1, emb-27, emb-4, emc-6, emr-1, enee-1, enol-1, enpl-1, ent-1, ent-6,
enu-3.1, eor-1, eor-2, epc-1, epg-4, epg-5, epg-6, epg-7, epg-8, epic-1, epn-1, erd-2.2, erfa-1, erfa-3, ergi-3, erh-1, erm-1, ero-1, erp-44.1, ess-2, etr-1, ets-6, evl-14, evl-18, exc-15,
exc-5, exo-1, exoc-7, exoc-8, exos-2, exos-4.1, exos-7, exos-8, exos-9, F01D4.5, F01D5.12, F01G12.10, F01G12.12, F01G12.15, F01G12.9, F01G12.t1, F01G4.4, F01G4.6, F02C12.1, F02C12.10, F02C12.3, F02C12.9, F02D10.11, F02D10.12, F02D10.14,
F02D10.t2, F02E11.t1, F02E8.11, F02E8.12, F02E9.1, F02E9.3, F02E9.5, F02H6.72, F02H6.t1, F07A11.15, F07C3.14, F07C6.5, F07E5.5, F07F6.2, F07F6.8, F07H5.3, F07H5.5, F08A7.1, F08B6.1, F08B6.6, F08D12.12, F08F1.15, F08F1.20, F08F3.12, F08F3.8,
F08F8.10, F08G12.3, F08G2.10, F08G2.13, F08G2.16, F08G2.4, F08G2.5, F08G5.18, F08G5.3, F08G5.t1, F08G5.t2, F08G5.t3, F08H9.11, F09A5.11, F09A5.3, F09B12.5, F09B9.7, F09B9.t1, F09C8.2, F09E10.10, F09E10.14, F09E5.10, F09E5.11, F09E5.18, F09E5.22,
F09E5.3, F09E5.8, F09E5.9, F09F7.5, F09F7.6, F09G2.14, F09G2.2, F09G8.7, F10C1.16, F10C1.17, F10C1.t1, F10C1.t2, F10D7.5, F10E7.5, F10E9.11, F10E9.3, F10E9.4, F10E9.5, F10E9.7, F10F2.12, F10G7.5, F10G7.9, F11A1.t2, F11A10.5, F11A10.6,
F11A10.9, F11A6.15, F11A6.3, F11C1.1, F11C1.13, F11C1.14, F11C1.7, F11C3.1, F11D5.14, F11D5.16, F11E6.21, F11H8.6, F11H8.8, F11H8.t1, F12A10.1, F12A10.8, F12D9.5, F12D9.7, F12D9.t2, F12D9.t3, F12F6.11, F12F6.13, F12F6.14, F12F6.17, F13A7.11,
F13A7.14, F13B12.1, F13C5.2, F13D11.13, F13D11.17, F13D11.4, F13D11.9, F13D12.10, F13D12.3, F13E6.1, F13G11.145, F13G3.10, F13G3.6, F13G3.7, F13H10.6, F13H6.15, F13H6.18, F13H6.23, F13H8.2, F14B4.4, F14B4.t1, F14B4.t2, F14B6.t2, F14B8.t1, F14D12.10

Factor: snu-23 (Putative zinc finger matrin-type protein snu-23)
